GO term: regulation of protein export from nucleus
Species: Gallus gallus
Database: Gene Ontology annotations
Description: Any process that modulates the frequency, rate or extent of the directed movement of proteins from the nucleus to the cytoplasm.
Identifier: GO:0046825
Synonyms: regulation of protein export from cell nucleus; regulation of protein export out of nucleus; regulation of protein transport from nucleus to cytoplasm; regulation of protein-nucleus export
Parent terms: is a regulation of intracellular protein transport; is a regulation of nucleocytoplasmic transport
Regulates: regulates protein export from nucleus
Child terms with annotated genes: negative regulation of protein export from nucleus (4); positive regulation of protein export from nucleus (10)
Aspect: biological process
Evidence codes: IBA biological aspect of ancestor; IEA electronic annotation

Genes annotated directly (2):
- UHMK1 (U2AF homology motif kinase 1): involved in, IBA; IEA
- PTPN14 (protein tyrosine phosphatase non-receptor type 14): involved in, IEA

Further genes annotated to more specific terms (14):
RANGAP1 XPO4 PARK7 BARD1 RAPGEF3 CAMK1 PRPF4B BAG3 MLLT6 RBM22 FAM76B SFN GAS6 YWHAE
